Pathway: calcium/calmodulin dependent kinase signaling pathway
Species: Rattus norvegicus
Database: Rat Genome Database Pathway Ontology annotations
Description: The multifunctional calcium/calmodulin-dependent serine/threonine kinases (CAMKs) play important regulatory roles in the cardiac, muscle, nervous and immune tissues. They are represented by CAMK2 whose Ca2+/CaM binding leads to autophosphorylation and activation and the CAMK cascades that depend on an upstream CAMK kinase (CAMKK) for phosphorylation of an 'activation loop' and subsequent activation. CAMK1 and CAMK4 are the two CAMK signaling cascades.
Identifier: PW:0000316
Parent terms: is a calcium/calmodulin dependent signaling pathway; is a serine/threonine-specific kinase mediated signaling pathway
Child terms with annotated genes: calcium/calmodulin dependent kinase 2 signaling pathway (28)
Evidence codes: IMP mutant phenotype

Genes annotated directly (1):
- Ednrb (endothelin receptor type B): IMP PMID:15245872

Further genes annotated to more specific terms (28):
Syngap1, Ryr2, Ppp2ca, Lrrc7, Scn5a, Camk2d, Grin2b, Ppm1e, Camk2n2, Ppp1cc, Dlg1, Grin1, Calm3, Cacnb2, Hdac5, Cacna1c, Camk2b, Camk2a, Ppm1f, Gria1, Calm1, Calm2, Pln, Grin2a, Camk2n1,
Camk2g, Cacng2, Hdac4
